Organism: Rattus norvegicus
Source: miEAA, miRWalk Pathways mature

microRNAs (10):
rno-miR-128-3p rno-miR-146a-5p rno-miR-24-3p rno-miR-290 rno-miR-298-5p rno-miR-29a-3p rno-miR-29b-3p rno-miR-29c-3p rno-miR-30a-5p rno-miR-497-5p

microRNA set: rno04130 SNARE interactions in vesicular transport
